Organism: Saccharomyces cerevisiae S288C
Source: Alliance of Genome Resources disease annotations
Evidence codes: IEA electronic annotation

Associated genes (1):
- MRL1 (Mrl1p): implicated via orthology, IEA based on IGF2R (Hsa)

Further genes annotated to more specific terms (9):
TOP2, GRE3, GCY1, EST2, SKM1, YPR1, PKC1, YJR096W, CLA4

Disease: breast carcinoma in situ
An in situ carcinoma that is located in the breast.
Identifier: DOID:8791
Synonyms: carcinoma in situ of breast; non-infiltrating carcinoma of breast
Parent terms: is a breast carcinoma; is a in situ carcinoma
Child terms with annotated genes: ductal carcinoma in situ (9)
